GO term: negative regulation of heart looping
Species: Homo sapiens
Database: Gene Ontology annotations
Description: Any process that stops, prevents or reduces the frequency, rate or extent of heart looping.
Identifier: GO:1901208
Synonyms: down regulation of cardiac looping; down regulation of heart looping; down-regulation of cardiac looping; down-regulation of heart looping; downregulation of cardiac looping; downregulation of heart looping
Parent terms: is a regulation of heart looping; is a negative regulation of morphogenesis of an epithelium
Regulates: negatively regulates heart looping
Aspect: biological process
Evidence codes: IEA electronic annotation; ISS sequence or structural similarity

Genes annotated directly (1):
- TBX2 (T-box transcription factor 2): involved in, ISS; IEA
